Gene list: LINC02551
Species: Homo sapiens
Database: Enrichr library lncHUB lncRNA Co-Expression
Set type: genes whose expression correlates most with the named gene across public RNA-seq samples
Resource: https://amp.pharm.mssm.edu/lnchub/

Genes (100):
ADAMTS15 AGR3 ALKBH8 AZGP1 BMPR1B BNIPL BTRC BZW1 C12orf60 C5AR2 CCDC170 CCDC74A CELSR1 CHST1 CHST8 CLDN25 CLEC3A COX6C CRIP1 CT62 CYB5R1 CYP4Z1 DCPH1 DEGS2 EGLN2
ELAPOR1 ELOVL5 ELP2 ENPP5 ESR1 EVL FAM241A FCRLB FGD3 FGF10 GALNT5 GALNT6 GATA3 GCM1 GFRA1 GJA1 GPD2 HACD4 IFT46 INSYN2A IRX2 IRX2-DT ITPRID2 KCNK6 KCTD6
LMX1B MALRD1 MGP MLPH MREG MRPS30 MYO3B NAT1 NEK10 NRIP3 NUCB2 PIP PKIB PLAAT5 PPM1J PPP4R4 RAB30 RAB4B-EGLN2 RABEP1 RAMP3 RHOD RTN4RL1 SCGB2A2 SCUBE2 SHROOM1
SIAH2 SLC25A17 SLC35D4 SLC39A6 SLC49A3 SRARP SUB1 SUSD3 SYCE3 TBC1D9 TCEAL1 TCEAL3 TCEAL4 TLE3 TMEM25 TMEM26 TNK1 TPBG TPRG1 TUBA3D TUBA3E UCP1 USP14 XBP1 ZNF552
